Organism: Rattus norvegicus
Source: Alliance of Genome Resources disease annotations
Evidence codes: IEA electronic annotation

Associated genes (1):
- Elmod3 (ELMO domain containing 3): implicated via orthology, IEA based on ELMOD3 (Hsa), Elmod3 (Mmu)

Disease: autosomal recessive nonsyndromic deafness 88
An autosomal recessive nonsyndromic deafness that has material basis in mutation in the ELMOD3 gene on chromosome 2p11.
Identifier: DOID:0110533
Synonyms: autosomal recessive deafness 88; AUTOSOMAL RECESSIVE NONSYNDROMIC HEARING LOSS 88; DFNB88
Parent terms: is a autosomal recessive nonsyndromic deafness
